EPB41L3
Homo sapiens, miEAA, miRTarBase mature

microRNAs (20):
hsa-let-7b-5p hsa-miR-1297 hsa-miR-1305 hsa-miR-223-3p hsa-miR-26a-5p hsa-miR-26b-5p hsa-miR-3675-3p hsa-miR-4275 hsa-miR-4465 hsa-miR-4524b-3p hsa-miR-4684-5p hsa-miR-498-5p hsa-miR-548c-3p hsa-miR-548u hsa-miR-551b-5p hsa-miR-5697 hsa-miR-627-3p hsa-miR-7161-5p hsa-miR-877-3p hsa-miR-92a-3p
